Organism: Homo sapiens
Source: GenCC gene-disease validity submissions

Genes (1):
- DBT (dihydrolipoamide branched chain transacylase E2): definitive (autosomal recessive, Myriad Women's Health); definitive (autosomal recessive, G2P)

Disease: maple syrup urine disease type 2
Identifier: MONDO:0023693
